CHOP-C/EBP complex
Sus scrofa, Gene Ontology annotations

A heterodimeric protein complex that is composed of the transcription factor CHOP (GADD153) and a member of the C/EBP family of transcription factors.

Identifier: GO:0036488
Synonyms: CHOP-C/EBP dimer; CHOP-C/EBP heterodimer; GADD153-C/EBP complex
Parent terms: is a RNA polymerase II transcription regulator complex
Aspect: cellular component
Evidence codes: IEA electronic annotation

Genes annotated directly (1):
- CEBPA (CCAAT enhancer binding protein alpha): part of, IEA
